Precursor B-Cell Lymphoblastic Leukemia-Lymphoma
Homo sapiens, Harmonizome dataset HuGE Navigator Gene-Phenotype Associations

Set type: phenotype
Association: gene-phenotype associations by automated GWAS curation
Measurement: genetic association by text-mining

Genes (39):
ADD3, ARID5B, ATP10A, CCR5, CD14, CDKN2A, CDKN2B, CEBPE, CRLF2, CYP3A5, EBF1, ERCC2, ETV6, FCN2, GATA3, HLA-A, HLA-B, HLA-C, HLA-DPA1, HLA-DPA2, HLA-DPB1, HLA-DQA1, HLA-DQB1, HLA-DRB1, IKZF1,
JAK2, MBL2, MTHFR, NBN, P2RY8, PAN3, PAX5, PIP4K2A, RAG1, SPRED1, TBL1XR1, TP53, TPMT, XRCC1
